# positive regulation of type 2 immune response (GO:0002830)

Organism: Homo sapiens
Source: miEAA, GO Annotations indirect mature

microRNAs (19):
hsa-miR-100-5p, hsa-miR-10a-5p, hsa-miR-122-5p, hsa-miR-192-5p, hsa-miR-193b-3p, hsa-miR-215-5p, hsa-miR-223-3p, hsa-miR-3182, hsa-miR-320a-3p, hsa-miR-320b, hsa-miR-320c, hsa-miR-329-3p, hsa-miR-362-3p, hsa-miR-3941, hsa-miR-4303, hsa-miR-4682, hsa-miR-603, hsa-miR-6869-5p, hsa-miR-8485
